GO term: positive regulation of glycogen metabolic process
Species: Drosophila melanogaster
Database: Gene Ontology annotations
Description: Any process that activates or increases the frequency, rate or extent of the chemical reactions and pathways involving glycogen.
Identifier: GO:0070875
Synonyms: positive regulation of glycogen metabolism
Parent terms: is a positive regulation of macromolecule metabolic process; is a positive regulation of glucose metabolic process; is a regulation of glycogen metabolic process
Regulates: positively regulates glycogen metabolic process
Child terms with annotated genes: positive regulation of glycogen biosynthetic process (3); positive regulation of glycogen catabolic process (9)
Aspect: biological process
Evidence codes: IMP mutant phenotype

Genes annotated directly (1):
- Lztr1 (Leucine zipper like transcription regulator 1): involved in, IMP PMID:32339168

Further genes annotated to more specific terms (12):
- Smox (Smad on X)
- Gbs-70E (Glycogen binding subunit 70E)
- Rack1 (Receptor of activated protein kinase C 1)
- AkhR (Adipokinetic hormone receptor)
- put (punt)
- Gbs-76A (Glycogen binding subunit 76A)
- CG7766 (uncharacterized protein)
- Akh (Adipokinetic hormone)
- CG8475 (uncharacterized protein)
- Actbeta (Activin-beta)
- Atg1 (Autophagy-related 1)
- PhKgamma (Phosphorylase kinase gamma)
